muscle organ morphogenesis
Mus musculus, Gene Ontology annotations

The process in which the anatomical structures of muscle are generated and organized.

Identifier: GO:0048644
Parent terms: is a animal organ morphogenesis; part of muscle organ development
Child terms with annotated genes: muscle tissue morphogenesis (86); diaphragm morphogenesis (1)
Aspect: biological process
Evidence codes: IGI genetic interaction; IMP mutant phenotype

Genes annotated directly (10):
- Arid5b (AT-rich interaction domain 5B): acts upstream of or within, IMP PMID:17143286
- Cntf (ciliary neurotrophic factor): acts upstream of or within, IGI with Lif PMID:15716414
- Gmppa (GDP-mannose pyrophosphorylase A): acts upstream of or within, IMP PMID:33755596
- Gsc (goosecoid homeobox): acts upstream of or within, IMP PMID:7555718
- Lif (leukemia inhibitory factor): acts upstream of or within, IMP PMID:15716414
- Myf5 (myogenic factor 5): acts upstream of or within, IGI with Tbx1 PMID:19531352
- Serp1 (stress-associated endoplasmic reticulum protein 1): acts upstream of or within, IMP PMID:16415102
- Smtnl1 (smoothelin-like 1): acts upstream of or within, IMP PMID:18310078
- Tbx1 (T-box 1): acts upstream of or within, IGI with Myf5 PMID:19531352
- Tcf15 (transcription factor 15): acts upstream of or within, IMP PMID:8955271

Further genes annotated to more specific terms (85):
Actc1 Adarb1 Angpt1 Ankrd1 Bcl2l13 Bmp10 Bmp2 Bmpr1a Ccm2l Chd7 Col11a1 Col3a1 Ctnnb1 Dll4 Dsp Ednra Efemp2 Egln1 Eng Epo Epor Fgfr2 Fkbp1a Foxc1 Foxc2
Foxh1 Fzd1 Fzd2 Gata4 Hand1 Heg1 Hey1 Hey2 Isl1 Klk1b1 Lrp2 Ly6e Med1 Mir143 Mir145a Mybpc3 Myf6 Myh6 Myh7 Myl2 Myl3 Mylk Mylk2 Naglu Nkx2-5
Nog Notch1 Nrg1 Pax7 Pitx2 Pkp2 Pou4f1 Prox1 Ptcd2 Rbpj Rxra Ryr2 S1pr1 Shox2 Sirt6 Smad4 Smad7 Tbx20 Tcap Tgfb1 Tgfb2 Tgfbr1 Tgfbr3 Tnnc1 Tnni1
Tnni3 Tnnt2 Tpm1 Ttn Ube4b Vangl2 Wnt2 Xirp2 Zfpm1 Zfpm2
